Organism: Bos taurus
Source: Gene Ontology annotations
Aspect: biological process
Evidence codes: ISS sequence or structural similarity

Genes annotated directly (1):
- PABPN1 (poly(A) binding protein nuclear 1): involved in, ISS

GO term: positive regulation of polynucleotide adenylyltransferase activity
Any process that activates or increases the frequency, rate or extent of polynucleotide adenylyltransferase activity.
Identifier: GO:1904247
Synonyms: positive regulation of adenosine triphosphate:ribonucleic acid adenylyltransferase activity; positive regulation of AMP polynucleotidylexotransferase activity; positive regulation of ATP-polynucleotide adenylyltransferase activity; positive regulation of ATP:polynucleotide adenylyltransferase activity; positive regulation of ATP:polynucleotidylexotransferase activity; positive regulation of NTP polymerase activity
Parent terms: is a positive regulation of catalytic activity; is a regulation of transferase activity
